Gene set: WORTMANNIN
Species: Homo sapiens
Database: Enrichr library DGIdb Drug Targets 2024
Set type: protein targets of a drug or compound
Resource: https://dgidb.org/

Genes (27):
- AKT1 (AKT serine/threonine kinase 1)
- CTLA4 (cytotoxic T-lymphocyte associated protein 4)
- EHMT2 (euchromatic histone lysine methyltransferase 2)
- EIF2B1 (eukaryotic translation initiation factor 2B subunit alpha)
- F2R (coagulation factor II thrombin receptor)
- GADD45A (growth arrest and DNA damage inducible alpha)
- HGF (hepatocyte growth factor)
- HSP90AA1 (heat shock protein 90 alpha family class A member 1)
- HSPA4 (heat shock protein family A (Hsp70) member 4)
- MAPK10 (mitogen-activated protein kinase 10)
- MAPT (microtubule associated protein tau)
- MYO9B (myosin IXB)
- NFE2L2 (NFE2 like bZIP transcription factor 2)
- NRG1 (neuregulin 1)
- NTRK1 (neurotrophic receptor tyrosine kinase 1)
- PLK1 (polo like kinase 1)
- PLK2 (polo like kinase 2)
- PLK3 (polo like kinase 3)
- POLI (DNA polymerase iota)
- PRKAB1 (protein kinase AMP-activated non-catalytic subunit beta 1)
- SLC1A1 (solute carrier family 1 member 1)
- SLC2A4 (solute carrier family 2 member 4)
- SPP1 (secreted phosphoprotein 1)
- TAC1 (tachykinin precursor 1)
- THRB (thyroid hormone receptor beta)
- TRPV1 (transient receptor potential cation channel subfamily V member 1)
- VDR (vitamin D receptor)
